# cell fate specification (GO:0001708)

Organism: Rattus norvegicus
Source: miEAA, GO Annotations indirect mature

microRNAs (7):
rno-miR-29b-3p rno-miR-101a-3p rno-miR-124-3p rno-miR-34a-5p rno-miR-200a-3p rno-miR-30a-5p rno-miR-34a-3p
